Slc6a17
Mus musculus, miEAA, miRTarBase mature

microRNAs (19):
- mmu-miR-466d-5p
- mmu-miR-466m-5p
- mmu-miR-362-3p
- mmu-miR-466n-5p
- mmu-miR-194-5p
- mmu-miR-669h-5p
- mmu-miR-466h-5p
- mmu-miR-466i-3p
- mmu-miR-466f-3p
- mmu-miR-466m-3p
- mmu-miR-329-3p
- mmu-miR-466o-3p
- mmu-miR-149-5p
- mmu-miR-466i-5p
- mmu-miR-466l-5p
- mmu-miR-466j
- mmu-miR-669m-5p
- mmu-miR-466k
- mmu-miR-490-5p
